Organism: Bos taurus
Source: Gene Ontology annotations
Aspect: biological process
Evidence codes: IBA biological aspect of ancestor; IEA electronic annotation; ISS sequence or structural similarity

Genes annotated directly (7):
- CAPN3 (calpain 3): involved in, ISS
- CXCL10 (C-X-C motif chemokine ligand 10): involved in, ISS; IEA
- CXCL11 (C-X-C motif chemokine ligand 11): involved in, ISS; IEA
- CXCL9 (C-X-C motif chemokine ligand 9): involved in, ISS
- CXCR3 (C-X-C motif chemokine receptor 3): involved in, ISS
- F2R (coagulation factor II thrombin receptor): involved in, ISS; IEA
- NPSR1 (neuropeptide S receptor 1): involved in, IBA

Genes annotated directly: involved in, IEA (7):
PLCG1 SNCA TRPC1 F2RL3 PDPK1 CD19 GPER1

GO term: positive regulation of release of sequestered calcium ion into cytosol
Any process that activates or increases the frequency, rate or extent of the release into the cytosolic compartment of calcium ions sequestered in the endoplasmic reticulum or mitochondria.
Identifier: GO:0051281
Synonyms: positive regulation of cytosolic release of sequestered calcium ion (Ca2+); positive regulation of cytosolic release of stored calcium ion (Ca2+); positive regulation of release of stored calcium ion (Ca2+) into cytosol; up regulation of release of sequestered calcium ion into cytosol; up-regulation of release of sequestered calcium ion into cytosol; upregulation of release of sequestered calcium ion into cytosol
Parent terms: is a regulation of release of sequestered calcium ion into cytosol; is a positive regulation of calcium ion transmembrane transport
Regulates: positively regulates release of sequestered calcium ion into cytosol
